# Benign Neoplasm Of Breast

Organism: Homo sapiens
Source: Harmonizome dataset DisGeNET Gene-Disease Associations
Set type: disease
Association: gene-disease associations curated from genetic association studies
Measurement: genetic association by data aggregation from genome-wide association and other genetic association studies

Genes (42):
AR, BRCA1, BRCA2, BTG1, CARM1, CDC25C, CDKN1A, CDKN2A, CST6, CTAG1A, CTAG1B, DDT, ESR2, FANCD2, GUCY1B1, HPN, KLK3, MARCHF10, MED12, MGMT, MMP11, MUC1, MYOM2, NR1D1, OCA2,
PGRMC1, PGRMC2, PLK1, PRL, PRLR, RASSF1, RPLP2, S100A4, SLC12A9, SPP1, SST, STUB1, TERT, TGFB1, THRA, TIMP1, TMPRSS3

Link: https://www.disgenet.org/browser/0/1/0/C0346156
